Gene set: ATG27
Organism: Saccharomyces cerevisiae
Source: YeastEnrichr library PPI Hubs BioGRID 2018
Set type: interaction partners of the named gene

Genes (88):
AKR1 ATG23 ATG27 ATG9 BET1 BFR1 BOS1 CDC19 CDC48 COT1 COY1 CTR2 DED1 DHH1 DID2 DID4 DNF1 ELO2 EMP24 EMP47 ENO2 ERP1 ERV25 ERV46 FKS1
FMP42 FTH1 GIS2 GOS1 HSC82 LSP1 MYO2 NAB2 NEO1 PEP1 PEP12 PIL1 PMC1 PMR1 RBD2 RHO1 RPS0A SAP4 SEC13 SEC17 SEC21 SEC22 SEC23 SEC4 SED5
SFT1 SFT2 SNC2 SNF7 SNX3 SSA1 SSA2 SSB1 SSE1 SSO1 SSP120 STV1 SVP26 TDH3 TEF2 TLG2 TMS1 TVP15 TVP38 VBA4 VPS1 VPS16 VPS17 VPS21 VPS24
VPS5 VPS68 VTH1 VTI1 WHI2 YCK1 YIP3 YML018C YOP1 YPT1 YPT31 YPT52 YPT7
